mesendoderm development
Danio rerio, FishEnrichr library Phenotype GeneRIF Predicted zscore

Set type: genes predicted for the term from their co-expression with genes already linked to it

Genes (127):
- acvr1l (activin A receptor, type 1 like)
- akap12b (A-kinase anchoring protein 12b)
- apela (apelin receptor early endogenous ligand)
- aplnrb (apelin receptor b)
- arf1 (ARF GTPase 1)
- arf5 (ADP-ribosylation factor 5)
- asb11 (ankyrin repeat and SOCS box containing 11)
- aurka (aurora kinase A)
- bmp2b (bone morphogenetic protein 2b)
- bmp7a (bone morphogenetic protein 7a)
- bms1 (BMS1 ribosome biogenesis factor)
- brd2a (bromodomain containing 2a)
- cart4 (cocaine- and amphetamine-regulated transcript 4)
- ccnd1 (cyclin D1)
- cdc25b (cell division cycle 25B)
- cdc6 (cell division cycle 6 homolog (S. cerevisiae))
- cdh1 (cadherin 1, type 1, E-cadherin (epithelial))
- cdt1 (chromatin licensing and DNA replication factor 1)
- cfdp1 (chromatin remodeling protein CFDP1)
- chd7 (chromodomain helicase DNA binding protein 7)
- chrd (chordin)
- cnot8 (CCR4-NOT transcription complex, subunit 8)
- ctcf (CCCTC-binding factor (zinc finger protein))
- ctnna1 (catenin alpha 1)
- cyp26a1 (cytochrome P450 family 26 subfamily A member 1)
- ddx27 (DEAD-box helicase 27)
- ddx39ab (DExD-box helicase 39Ab)
- desi2 (desumoylating isopeptidase 2)
- dhx16 (DEAH-box helicase 16)
- dkc1 (dyskerin pseudouridine synthase 1)
- dkk1b (dickkopf WNT signaling pathway inhibitor 1b)
- dtl (denticleless E3 ubiquitin protein ligase adapter)
- dvl2 (dishevelled segment polarity protein 2)
- efnb2b (ephrin B2b)
- elavl1a (ELAV like RNA binding protein 1a)
- elovl7b (ELOVL fatty acid elongase 7b)
- esco2 (establishment of sister chromatid cohesion N-acetyltransferase 2)
- etv4 (ETS variant transcription factor 4)
- etv5b (ETS variant transcription factor 5b)
- eve1 (even-skipped-like1)
- ezh2 (enhancer of zeste 2 polycomb repressive complex 2 subunit)
- fbl (fibrillarin rRNA 2'-O-methyltransferase)
- fgf3 (fibroblast growth factor 3)
- fgf8a (fibroblast growth factor 8a)
- fgfr1a (fibroblast growth factor receptor 1a)
- foxa3 (forkhead box A3)
- foxi1 (forkhead box i1)
- ftr82 (finTRIM family, member 82)
- fzd7b (frizzled class receptor 7b)
- gar1 (GAR1 ribonucleoprotein)
- gdf3 (growth differentiation factor 3)
- gpc4 (glypican 4)
- grhl3 (grainyhead like transcription factor 3)
- gsc (goosecoid)
- gspt1l (G1 to S phase transition 1, like)
- has2 (hyaluronan synthase 2)
- hcfc1a (host cell factor C1a)
- hdac1 (histone deacetylase 1)
- her1 (hairy-related 1)
- her11 (hairy-related 11)
- her5 (hairy-related 5)
- her7 (hairy and enhancer of split related-7)
- hes3 (hes family bHLH transcription factor 3)
- hes6 (hes family bHLH transcription factor 6)
- hspb1 (heat shock protein family B (small) member 1)
- id1 (inhibitor of DNA binding 1, HLH protein)
- irx7 (iroquois homeobox 7)
- klf17 (KLF transcription factor 17)
- kri1 (KRI1 homolog)
- leo1 (LEO1 component of Paf1/RNA polymerase II complex)
- lft1 (lefty1)
- lft2 (lefty2)
- mapk14a (mitogen-activated protein kinase 14a)
- med27 (mediator complex subunit 27)
- metap2b (methionyl aminopeptidase 2b)
- mych (myelocytomatosis oncogene homolog)
- nanog (nanog homeobox)
- ncaph (non-SMC condensin I complex, subunit H)
- nipblb (NIPBL cohesin loading factor b)
- nop10 (NOP10 ribonucleoprotein homolog (yeast))
- noto (notochord homeobox)
- nucleolin (nucleolin multifunctional protein)
- pak4 (p21 protein (Cdc42/Rac)-activated kinase 4)
- pnn (pinin, desmosome associated protein)
- pnrc2 (proline-rich nuclear receptor coactivator 2)
- pou5f3 (POU domain, class 5, transcription factor 3)
- prmt6 (protein arginine methyltransferase 6)
- pwp2h (PWP2 small subunit processome component)
- rac1a (Rac family small GTPase 1a)
- racgap1 (Rac GTPase activating protein 1)
- rad21a (RAD21 cohesin complex component a)
- rarab (retinoic acid receptor, alpha b)
- rbmx (RNA binding motif protein X-linked)
- ror2 (receptor tyrosine kinase-like orphan receptor 2)
- rrm2 (ribonucleotide reductase M2 polypeptide)
- ruvbl2 (RuvB-like AAA ATPase 2)
- ryk (receptor like tyrosine kinase)
- sae1 (SUMO1 activating enzyme subunit 1)
- sall4 (spalt-like transcription factor 4)
- sfrp1a (secreted frizzled-related protein 1a)
- slc43a1a (solute carrier family 43 member 1a)
- smad5 (SMAD family member 5)
- smarca4a (SWI/SNF related BAF chromatin remodeling complex subunit ATPase 4a)
- smo (smoothened, frizzled class receptor)
- snai1a (snail family zinc finger 1a)
- snu13b (SNU13 homolog, small nuclear ribonucleoprotein b (U4/U6.U5))
- snw1 (SNW domain containing 1)
- sox11b (SRY-box transcription factor 11b)
- sox3 (SRY-box transcription factor 3)
- sox32 (SRY-box transcription factor 32)
- sp1 (sp1 transcription factor)
- ssrp1a (structure specific recognition protein 1a)
- stm (starmaker)
- tbx16 (T-box transcription factor 16)
- tbxta (T-box transcription factor Ta)
- tdgf1 (teratocarcinoma-derived growth factor 1)
- tmprss4a (transmembrane serine protease 4a)
- tnpo2a (transportin 2a)
- tp53 (tumor protein p53)
- ttk (ttk protein kinase)
- uhrf1 (ubiquitin-like with PHD and ring finger domains 1)
- vangl2 (VANGL planar cell polarity protein 2)
- vgll4l (vestigial like 4 like)
- vox (ventral homeobox)
- vrtn (vertebrae development associated)
- wnt11 (wingless-type MMTV integration site family, member 11)
- wnt8a (wingless-type MMTV integration site family, member 8a)
